Organism: Mus musculus
Source: miEAA, miRTarBase mature

microRNAs (2):
mmu-miR-15a-5p, mmu-miR-34b-5p

microRNA set: Stk4
